Organism: Homo sapiens
Source: Harmonizome dataset DisGeNET Gene-Disease Associations
Set type: disease
Association: gene-disease associations curated from genetic association studies
Measurement: genetic association by data aggregation from genome-wide association and other genetic association studies

Genes (39):
- DGCR2 (DiGeorge syndrome critical region gene 2)
- DGCR6 (DiGeorge syndrome critical region gene 6)
- ESS2 (ess-2 spliceosome associated protein)
- COL11A1 (collagen type XI alpha 1 chain)
- COG1 (component of oligomeric golgi complex 1)
- FBN2 (fibrillin 2)
- SLC26A2 (solute carrier family 26 member 2)
- CSRP3 (cysteine and glycine rich protein 3)
- BMP2 (bone morphogenetic protein 2)
- TARP (TCR gamma alternate reading frame protein)
- FOXC2 (forkhead box C2)
- CALML3 (calmodulin like 3)
- DGCR8 (DGCR8 microprocessor complex subunit)
- COTL1 (coactosin like F-actin binding protein 1)
- MAP2K6 (mitogen-activated protein kinase kinase 6)
- SOX11 (SRY-box transcription factor 11)
- AMER1 (APC membrane recruitment protein 1)
- EIF4A3 (eukaryotic translation initiation factor 4A3)
- RBM10 (RNA binding motif protein 10)
- COL11A2 (collagen type XI alpha 2 chain)
- PTCH1 (patched 1)
- DLX6 (distal-less homeobox 6)
- ACVR2A (activin A receptor type 2A)
- PHAX (phosphorylated adaptor for RNA export)
- MED12 (mediator complex subunit 12)
- BMPR1B (bone morphogenetic protein receptor type 1B)
- MYMK (myomaker, myoblast fusion factor)
- TBX1 (T-box transcription factor 1)
- SATB2 (SATB homeobox 2)
- TBC1D20 (TBC1 domain family member 20)
- EDN1 (endothelin 1)
- MSX1 (msh homeobox 1)
- FLNA (filamin A)
- MED13L (mediator complex subunit 13L)
- EBF3 (EBF transcription factor 3)
- SOX9 (SRY-box transcription factor 9)
- MAPK1 (mitogen-activated protein kinase 1)
- RAB18 (RAB18, member RAS oncogene family)
- COL2A1 (collagen type II alpha 1 chain)

Gene list: Pierre Robin Syndrome
Link: https://www.disgenet.org/browser/0/1/0/C1848488
